Chromosome 8 monosomy 8q
Homo sapiens, Enrichr library Rare Diseases AutoRIF ARCHS4 Predictions

Set type: genes associated with a disease
Resource: https://amp.pharm.mssm.edu/geneshot/

Genes (200):
CHRND, FXYD1, SYNPO2L, ADSS1, MYOZ3, HSPB6, ENO3, SIX1, PRKACA, SETD7, CKM, HJV, DES, FITM1, GYS1, PDE4DIP, ADPRHL1, BTBD1, OBSCN, STBD1, MYO18B, STYXL2, CAP2, TNNI1, AMPD1,
CH17-472G23.4, PERM1, ABRA, SLN, TNNC2, CMYA5, YIPF7, TMOD4, ART1, TCEA3, KIF1C, PFKM, SH3BGR, SGCA, RBM24, FHL1, SMCO1, CFL2, MAMSTR, ALPK3, LMCD1, ZBTB47, MYH8, DUSP13B, RTN2,
TNNT3, FBXO40, ATP1B4, VGLL2, KCNJ12, MYADML2, PPDPFL, NEB, CALML6, CLCN1, KLHL31, PRR32, CASQ2, LRRC2, FHL3, SHISA4, NT5C1A, DHRS7C, YBX3, FYCO1, RPL7P3, TTN, SGCG, ASB5, MYBPC1,
MYH1, MYLK2, SMYD1, SRPK3, TMEM38A, MYH7, TCAP, MYH2, MYOT, GPD1, PPP1R3A, TNNI2, PGM1, TMEM52, RP11-451G4.2, ACTN3, SVIL, LDB3, XIRP2, PACSIN3, MYPN, COQ8A, MYF6, LMOD2, SLC25A4,
USP13, NFE2L1, ANKRD2, ACTA1, PDLIM3, TRIM54, LRRC14B, MYBPC2, KLHL41, ACTN2, MYOM2, MB, AGL, RP11-766F14.2, ASB2, LDHD, UNC45B, MUSTN1, HSPB2, UCP3, STAC3, C10orf71, SNTA1, CACNB1, ANKRD23,
CAVIN4, GPD1L, CLIC5, GAMT, SMTNL2, PRKAG3, ATP2A2, ACHE, RYR1, CACNA1S, MYOM1, CORO6, SYPL2, RPL3L, CAND2, PHKA1, MSS51, JPH2, PGAM2, KLHL38, HSPB2-C11orf52, TPM2, ITGA7, CKMT2, CASQ1,
MYOM3, MYO18A, DUSP29, JPH1, BIN1, NRAP, CHRNG, PTP4A3, MYL11, CAV3, FBP2, MYL1, KLHL40, MFN2, HSPB8, SMPX, KBTBD12, MYOG, COX6A2, CA3, PLPP7, CSRP3, TXLNB, PROB1, CACNG1,
MAP4, TNNC1, OGDH, PFKFB1, SPEG, PYGM, MYOZ1, LRRC39, ESRRA, SYNM, SYNPO, ATP2A1, ASB10, SRL, PEBP4, TNNT1, AC013461.1, LRRC20, PPP1R3C, SMTNL1, DCAF6, SCN4A, APOBEC2, SEMA6C, TRDN
